Organism: Homo sapiens
Source: miEAA, miRPathDB GO Cellular component mature

microRNAs (3):
hsa-miR-26a-1-3p, hsa-miR-26a-2-3p, hsa-miR-6731-3p

microRNA set: GABA-A receptor complex
